Organism: Drosophila melanogaster
Source: Alliance of Genome Resources curated wild-type expression

Genes expressed here (38):
- Six4 (Six4): (embryonic stage 12, RNA in situ); (embryonic stage 11, RNA in situ)
- Nin (Ninein): (embryonic stage 12, RNA in situ); (embryonic stage 11, RNA in situ)
- fd102C (forkhead domain 102C): (embryonic stage 11, RNA in situ); (embryonic stage 12, RNA in situ)
- Fas2 (Fasciclin 2): (embryonic stage 13, immunohistochemistry) PMID:15385159
- Lrt (Leucine-rich tendon-specific protein): (embryonic stage 12, RNA in situ); (embryonic stage 11, RNA in situ)
- Sirup (Starvation-upregulated protein): (embryonic stage 12, RNA in situ); (embryonic stage 11, RNA in situ)
- sim (single-minded): (embryonic stage 13, immunohistochemistry) PMID:17070515
- Sulf1 (Sulfated): (embryonic stage 11, RNA in situ); (embryonic stage 12, RNA in situ)
- S (Star): (embryonic stage 12, RNA in situ); (embryonic stage 11, RNA in situ)
- CG1663 (uncharacterized protein): (embryonic stage 11, RNA in situ); (embryonic stage 12, RNA in situ)
- Hsp27 (Heat shock protein 27): (embryonic stage 12, RNA in situ); (embryonic stage 11, RNA in situ)
- tll (tailless): (embryonic stage 11, RNA in situ) PMID:17070515
- Vsx1 (Visual system homeobox 1): (embryonic stage 14, RNA in situ); (embryonic stage 9, immunohistochemistry); 23 more
- timeout (timeout): (embryonic stage 11, RNA in situ); (embryonic stage 12, RNA in situ)
- Pif1A (PFTAIRE-interacting factor 1A): (embryonic stage 11, RNA in situ); (embryonic stage 12, RNA in situ)
- Ndfip (Nedd4 family interacting protein): (embryonic stage 11, RNA in situ); (embryonic stage 12, RNA in situ)
- CG4476 (uncharacterized protein): (embryonic stage 12, RNA in situ); (embryonic stage 11, RNA in situ)
- comm2 (comm2): (embryonic stage 11, RNA in situ); (embryonic stage 12, RNA in situ)
- Blimp-1 (Blimp-1): (embryonic stage 11, RNA in situ); (embryonic stage 12, RNA in situ)
- dmrt99B (doublesex-Mab related 99B): (embryonic stage 11, RNA in situ); (embryonic stage 12, RNA in situ)
- E(spl)m8-HLH (Enhancer of split m8, helix-loop-helix): (embryonic stage 12, RNA in situ); (embryonic stage 11, RNA in situ)
- CG11696 (uncharacterized protein): (embryonic stage 11, RNA in situ); (embryonic stage 12, RNA in situ)
- Cad74A (Cadherin 74A): (embryonic stage 11, RNA in situ); (embryonic stage 12, RNA in situ)
- in (inturned): (embryonic stage 12, RNA in situ); (embryonic stage 11, RNA in situ)
- Ets21C (Ets at 21C): (embryonic stage 11, RNA in situ); (embryonic stage 12, RNA in situ)
- smo (smoothened): (embryonic stage 11, RNA in situ); (embryonic stage 12, RNA in situ)
- Ilp1 (Insulin-like peptide 1): (late embryonic stage, immunohistochemistry) PMID:17070515
- trbl (tribbles): (embryonic stage 11, RNA in situ); (embryonic stage 12, RNA in situ)
- CG5888 (uncharacterized protein): (embryonic stage 11, RNA in situ); (embryonic stage 12, RNA in situ)
- Optix (optix): (embryonic stage 12, RNA in situ); (embryonic stage 11, RNA in situ)
- btd (buttonhead): (embryonic stage 11, RNA in situ); (embryonic stage 12, RNA in situ)
- E(spl)mgamma-HLH (Enhancer of split mgamma, helix-loop-helix): (embryonic stage 11, RNA in situ); (embryonic stage 12, RNA in situ)
- bib (big brain): (embryonic stage 11, RNA in situ); (embryonic stage 12, RNA in situ)
- L (Lobe): (embryonic stage 11, RNA in situ); (embryonic stage 12, RNA in situ)
- GstS1 (Glutathione S transferase S1): (embryonic stage 11, RNA in situ); (embryonic stage 12, RNA in situ)
- CG42342 (uncharacterized protein): (embryonic stage 11, RNA in situ); (embryonic stage 12, RNA in situ)
- E(spl)mdelta-HLH (Enhancer of split mdelta, helix-loop-helix): (embryonic stage 11, RNA in situ); (embryonic stage 12, RNA in situ)
- CG44774 (uncharacterized protein): (embryonic stage 11, RNA in situ); (embryonic stage 12, RNA in situ)

Structure: pars intercerebralis primordium
Primordium of the late embryonic pars intercerebralis. At stage 12, the primordium of each hemisphere forms a narrow cluster of approximately 40-50 cells, in the antero-medial procephalon, behind the furrow that separates the procephalon from the clypeolabrum. The primordium then invaginates from the procephalic ectoderm between stages 11 to 13. During stages 13 to 14, the invagination pinches off the surface ectoderm and forms small vesicles in between the outer epithelium and the brain surface.
Identifier: FBbt:00005511
Parent terms: is a developing embryonic structure; is a primordium; is a anterior ectoderm derivative; part of central brain primordium
